neuroblast delamination
Bos taurus, Gene Ontology annotations

The negative regulation of cell adhesion process in which a neuroblast splits off of a neurectodermal sheet.

Identifier: GO:0060234
Parent terms: is a delamination
Aspect: biological process
Evidence codes: IBA biological aspect of ancestor; IEA electronic annotation

Genes annotated directly (1):
- AKNA (AT-hook transcription factor): involved in, IBA; IEA
